Organism: Macaca mulatta
Source: Gene Ontology annotations
Aspect: cellular component
Evidence codes: IEA electronic annotation

Genes annotated directly (1):
- GRB2 (growth factor receptor bound protein 2): part of, IEA

GO term: Grb2-EGFR complex
A protein complex that contains the epidermal growth factor receptor (EGFR) and Grb2, and is involved in linking EGFR activation to the p21-Ras pathway.
Identifier: GO:0070436
Parent terms: is a plasma membrane protein complex
